GO term: glutathione-disulfide reductase (NADPH) activity
Species: Candida albicans SC5314
Database: Gene Ontology annotations
Description: Catalysis of the reaction: 2 glutathione + NADP+ = glutathione disulfide + NADPH + H+.
Identifier: GO:0004362
Synonyms: glutathione reductase activity; glutathione-disulfide reductase (NADP) activity; glutathione-disulfide reductase activity; glutathione-disulphide reductase activity
Parent terms: is a glutathione disulfide oxidoreductase activity; is a antioxidant activity; is a oxidoreductase activity, acting on a sulfur group of donors, NAD(P) as acceptor
Aspect: molecular function
Evidence codes: IBA biological aspect of ancestor; IDA direct assay

Genes annotated directly (1):
- GLR1 (glutathione-disulfide reductase): enables, IDA PMID:10844651; IBA
